Organism: Caenorhabditis elegans
Source: Alliance of Genome Resources disease annotations
Evidence codes: IEA electronic annotation

Associated genes (4):
- vpr-1 (Major sperm protein): implicated via orthology, IEA based on SCS2 (Sce), SCS22 (Sce), VAPB (Hsa), Vap33 (Dme)
- ZC196.2 (Major sperm protein): implicated via orthology, IEA based on SCS2 (Sce), SCS22 (Sce), VAPB (Hsa)
- F54H5.3 (Major sperm protein): implicated via orthology, IEA based on SCS2 (Sce), SCS22 (Sce)
- F42G2.5 (Major sperm protein): implicated via orthology, IEA based on SCS22 (Sce), VAPB (Hsa), Vap33 (Dme)

Disease: amyotrophic lateral sclerosis type 8
An amyotrophic lateral sclerosis that has material basis in mutation in the VAPB gene on chromosome 20.
Identifier: DOID:0050752
Synonyms: ALS8; amyotrophic lateral sclerosis 8
Parent terms: is a amyotrophic lateral sclerosis
